Compounds and their targets, DGIdb
Organism: Homo sapiens
Each line gives the genes, then the name.

CASP3 (inhibitor; GuideToPharmacology) -> AZ10417808
CASP4 (inhibitor; GuideToPharmacology) -> CASP 4 INHIB
CASP5 (inhibitor; GuideToPharmacology) -> Z-WEHD-FMK
CASP6 (DTC); HTR2B (agonist; ChEMBL); DRD1 (inhibitor; ChEMBL) -> METHYLERGONOVINE MALEATE
CASP6 (inhibitor; GuideToPharmacology) -> Z-VEID-FMK
CASP6 (inhibitor; GuideToPharmacology) -> AC-VEID-CHO
CASP7 (TTD); CASP9 (TTD) -> isatin sulfonamide 34
CASP8 (inhibitor; ChEMBL); CASP1 (inhibitor; ChEMBL, TTD); CASP9 (inhibitor; ChEMBL) -> NIVOCASAN
CASP8 (inhibitor; GuideToPharmacology) -> Z-IETD-FMK
CASP9 (DTC); CASP3 (DTC) -> AICA RIBONUCLEOTIDE
CASP9 (inhibitor; GuideToPharmacology) -> Z-LEHD-FMK
CASP9 (inhibitor; GuideToPharmacology); CASP7 (inhibitor; GuideToPharmacology) -> ISATIN SULFONAMIDE 34 [PMID: 11384246]
CASR (PharmGKB) -> Parathyroid Hormones And Analogues
CASR (TTD) -> ATF-936
CASR (TTD) -> ENCALERET SULFATE
CASR (TdgClinicalTrial) -> STRONTIUM RANELATE
CASR (TdgClinicalTrial) -> NPS-2143
CASR (agonist, modulator; ChEMBL, GuideToPharmacology, TTD) -> ETELCALCETIDE
CASR (inhibitor, modulator; ChEMBL, GuideToPharmacology, TdgClinicalTrial) -> RONACALERET
CASR (inhibitor; GuideToPharmacology) -> COMPOUND (S)-3H [PMID: 15686947]
CASR (inhibitor; GuideToPharmacology) -> 2-METHYL-3-PHENETHYL-3H-PYRIMIDIN-4-ONE
CASR (modulator, positive modulator; ChEMBL, GuideToPharmacology) -> EVOCALCET
CASR (modulator; ChEMBL) -> TECALCET HYDROCHLORIDE
CASR (modulator; GuideToPharmacology) -> CALHEX 231
CASR (modulator; GuideToPharmacology) -> UPACICALCET
CASR (modulator; GuideToPharmacology) -> AC265347
CASR (modulator; GuideToPharmacology) -> TECALCET
CASR (modulator; GuideToPharmacology) -> COMPOUND 18C [PMID:19143533]
CASR (modulator; GuideToPharmacology) -> CALINDOL
CASR (modulator; GuideToPharmacology) -> SB-423562
CASR (modulator; GuideToPharmacology) -> ATF936
CASR (modulator; GuideToPharmacology) -> (R)-2H [PMID:19625189]
CASR (modulator; GuideToPharmacology) -> ENCALERET
CASR (modulator; GuideToPharmacology); KCNH2 (DTC) -> NPS 2143
CASR (modulator; GuideToPharmacology, TEND, TTD, TdgClinicalTrial); GMNN (DTC) -> CINACALCET
CASR (modulator; GuideToPharmacology, TTD) -> AXT914
CASR (positive modulator; ChEMBL, TTD) -> ASP7991
CAT (TTD) -> EUK-189
CATSPER1 (blocker; GuideToPharmacology) -> HC-056456
CAV1 (TTD) -> GCC-1290K
